acetylglucosaminyltransferase activity
Rattus norvegicus, Gene Ontology annotations

Catalysis of the transfer of an N-acetylglucosaminyl residue from UDP-N-acetyl-glucosamine to a sugar.

Identifier: GO:0008375
Synonyms: GlcNAc transferase activity
Parent terms: is a UDP-glycosyltransferase activity; is a hexosyltransferase activity
Child terms with annotated genes: glucuronyl-galactosyl-proteoglycan 4-alpha-N-acetylglucosaminyltransferase activity (2); alpha-1,3-mannosylglycoprotein 2-beta-N-acetylglucosaminyltransferase activity (1); beta-1,3-galactosyl-O-glycosyl-glycoprotein beta-1,6-N-acetylglucosaminyltransferase activity (2); beta-1,4-mannosylglycoprotein 4-beta-N-acetylglucosaminyltransferase activity (1); N-acetylglucosaminyldiphosphodolichol N-acetylglucosaminyltransferase activity (1); N-acetyllactosaminide beta-1,6-N-acetylglucosaminyltransferase activity (2); alpha-1,3-mannosylglycoprotein 4-beta-N-acetylglucosaminyltransferase activity (3); alpha-1,6-mannosylglycoprotein 2-beta-N-acetylglucosaminyltransferase activity (1); N-acetyllactosaminide beta-1,3-N-acetylglucosaminyltransferase activity (6); phosphatidylinositol N-acetylglucosaminyltransferase activity (3); alpha-1,6-mannosylglycoprotein 6-beta-N-acetylglucosaminyltransferase activity (2); O-fucosylpeptide 3-beta-N-acetylglucosaminyltransferase activity (3); beta-1,3-galactosyl-O-glycosyl-glycoprotein beta-1,3-N-acetylglucosaminyltransferase activity (1); acetylgalactosaminyl-O-glycosyl-glycoprotein beta-1,6-N-acetylglucosaminyltransferase activity (1); lactosylceramide 1,3-N-acetyl-beta-D-glucosaminyltransferase activity (1); glucuronosyl-N-acetylglucosaminyl-proteoglycan 4-alpha-N-acetylglucosaminyltransferase activity (3); protein O-acetylglucosaminyltransferase activity (3)
Aspect: molecular function
Evidence codes: IBA biological aspect of ancestor; IEA electronic annotation; ISO sequence orthology; ISS sequence or structural similarity

Genes annotated directly (18):
- B3gnt4 (UDP-GlcNAc:betaGal beta-1,3-N-acetylglucosaminyltransferase 4): enables, IEA
- Mgat4e (MGAT4 family member E): enables, IBA; IEA
- Mgat4c (MGAT4 family, member C): enables, IBA; IEA
- Pomgnt1 (protein O-linked mannose N-acetylglucosaminyltransferase 1 (beta 1,2-)): enables, IEA; ISS; ISO
- Gcnt2 (glucosaminyl (N-acetyl) transferase 2): enables, ISO
- Mgat1 (alpha-1,3-mannosyl-glycoprotein 2-beta-N-acetylglucosaminyltransferase): enables, IEA; ISO
- B3gnt7 (UDP-GlcNAc:betaGal beta-1,3-N-acetylglucosaminyltransferase 7): enables, ISS; IEA; ISO
- Hexa (hexosaminidase subunit alpha): enables, ISO
- Mgat4b (alpha-1,3-mannosyl-glycoprotein 4-beta-N-acetylglucosaminyltransferase B): enables, IBA; IEA; ISO
- Mgat5 (alpha-1,6-mannosylglycoprotein 6-beta-N-acetylglucosaminyltransferase): enables, ISO
- Hexb (hexosaminidase subunit beta): enables, IEA; ISO
- A4gnt (alpha-1,4-N-acetylglucosaminyltransferase): enables, IBA; IEA; ISO
- ENSRNOG00000069701: enables, IBA; IEA
- B3gnt6 (UDP-GlcNAc:betaGal beta-1,3-N-acetylglucosaminyltransferase 6): enables, IEA
- Ext2 (exostosin glycosyltransferase 2): contributes to, IEA; ISO | enables, IBA; IEA; ISO
- B3gnt3 (UDP-GlcNAc:betaGal beta-1,3-N-acetylglucosaminyltransferase 3): enables, IEA
- Mgat4a (alpha-1,3-mannosyl-glycoprotein 4-beta-N-acetylglucosaminyltransferase A): enables, IBA; IEA; ISO
- Pomgnt2 (protein O-linked mannose N-acetylglucosaminyltransferase 2 (beta 1,4-)): enables, ISS; ISO

Genes annotated directly: enables, IBA (7):
Ext1 Extl1 Gcnt3 Gcnt4 Gcnt7 Mgat4d Mgat4f

Further genes annotated to more specific terms (19):
Alg13 B3gnt2 B3gnt5 B3gnt8 B4gat1 Eogt Extl2 Extl3 Gcnt1 Lfng Mfng Mgat2 Mgat3 Mgat5b Ogt Piga Pigp Pigq Rfng
